Transcription factor: ZNF7 (zinc finger protein 7)
Species: Homo sapiens
Database: ChEA3 tissue library, brain
Content: genes co-expressed with the factor in samples of this tissue

Co-expressed genes (300):
NIBAN3, KIR3DX1, GGT6, TCF23, TNFRSF9, OLA1P3, HCAR1, TOGARAM2, RP5-1000K24.2, KLRD1, PDE6A, RDH16, HTN1, TCAF2, SLFN12L, RP11-307A17.2, ZC3H11D, ALPK1, EIF4E, MTPAP, KCNE4, C4BPB, RP1-76C18.1, LINC02898, HSD17B2,
ARHGAP15, MMS22L, DYNAP, IKZF3, SHISAL2A, KCNA7, CTD-2554C21.2, KCNK6, LDHAL6CP, CTCFL, LRRC74B, ACSM2A, FMO5, TMEM236, CFAP69, CYSLTR1, TMEM212, AL365202.1, SACK1F, DCLRE1C, AMD1P4, GBP4, SLC30A2, AKR1B15, OCLN,
CA5A, C5AR2, ADGRE2, TPH2, ZNF793, ZBTB8B, CA5B, TOB1, SLC5A1, SLC22A25, CLN5, ASB3, PKD1L2, PARP15, AC073065.3, MCOLN3, CCDC125, MYLK3, CRACR2A, TOR1AIP2, ANKRD10, GADL1, RP11-749H20.3, TRA2A, CNOT9,
PTPN7, POTEC, GSTO2, TNRC6B, GALR1, NCMAP, SLC14A2, HTRA4, RASEF, NXNL2, HELB, ACOT11, CASP10, CRX, RP11-153M7.3, CYB5R5, RP11-386I23.1, RP11-526A4.1, CTC-281F24.3, PAN3, RGPD5, CCDC122, S100PBP, AP002962.1, TEX35,
ZNF716, NLRP12, TLK1, ALG11, KYNU, WHAMMP3, SPATA6L, RNF125, KCNJ5, CASP14, TECRL, DELEC1, TRAPPC3L, MLANA, CCDC38, ANKLE1, SCART1, TRIM72, F2RL3, AL023806.1, SIGLEC10, PRRG4, C1orf167, CASP2, REXO1L1P,
SUCLG2P4, CABP4, CYP4F8, POLR2J3, ARL17B, RP11-402K9.1, PRDM7, RP11-455G16.1, ARID2, IYD, NPAP1, CNKSR3, AC008072.1, KLRK1, TRIM73, IGFL4, CYP3A5, ZNF471, TIGD1, PTGIR, FBXO48, NANOG, RP11-286N22.8, ZNF554, ZNF785,
USHBP1, WFDC1, POU5F2, INTS6, CCL28, SERPINA10, IL12RB1, LSM12, SPN, GABPB2, EYS, ACKR2, RP11-568K15.1, RP11-515E23.1, TLCD2, EFCAB3, SNX29P2, UGT2A1, LAX1, TRPV1, ZNF814, GIPR, ZNF891, INO80C, BAZ2B,
AICDA, MYOM3, PTBP2, TMEM154, THRAP3, MEIOC, ZNF562, MIDEAS, THUMPD1, ADGRF1, AC016712.1, RP11-484L7.2, UGT1A1, ZNF286A, RP11-124L9.2, GCSAML, SULT2A1, HNRNPA1P54, CSPG4P12, TMEM182, IAH1, TBC1D32, PCDHB11, MDM4, ZC3H12D,
POU2AF1, LYL1, P2RX4, CRLF3, PSMA2, CYP1A2, TIMM23B, LCLAT1, RP11-10O17.1, CCDC30, SLC37A2, KLHL28, EFHC1, RO60, ANKRD20A19P, CHP1, STMND1, GRM6, ACSM2B, CFAP221, COX18, ZNF286B, OR7D2, GTF2IP7, PABPC1P11,
SPTLC3, EYA3, NBPF14, C2orf81, WNK3, ADH4, ZNF556, HTN3, GLB1L3, RBM28, C4orf36, KIAA2012, SKIL, ERVW-1, ATP10B, POU2F3, MTO1, ITK, DAAM1, GOLGA2P11, XAF1, PHIP, TBL1XR1, ABO, RP11-453N18.1,
SLC35A3, TMEM116, SLC7A9, ZNF774, ZNF773, CSNK1A1, PGBD4, TMEM105, CLEC7A, C6orf132, WDPCP, CFAP107, RP11-74M13.4, FAM221A, NUDT19, STRN3, ARSG, SAG, SDR42E1, PDK1, ZNF674, CCDC66, LRIG2, TSPAN10, CCDC169,
BSND, ZNF431, ZNF506, PATE4, ZNF2, ZNF430, MRPL42, TAF8, NOX5, CATSPERB, SHISA9, ORC4, MZB1, SRSF3, C1orf56, SFTPB, FCRL5, APOL6, AGO3, ZNF626, DCDC1, IZUMO2, FER1L5, OPHN1, FCAR
